# PD179696

Organism: Homo sapiens
Source: Probes & Drugs

Targets (5):
- SLC6A3 (solute carrier family 6 member 3): biochemical pActivity 5.42
- SLC6A4 (solute carrier family 6 member 4): biochemical pActivity 5.75
- MAOB (monoamine oxidase B): biochemical pActivity 5.3
- SLC6A2 (solute carrier family 6 member 2): biochemical pActivity 6.44
- MAOA (monoamine oxidase A): biochemical pActivity 5.3
